Organism: Homo sapiens
Source: SMPDB, Enrichment Map gene sets

Genes (31):
- ATP1A1 (ATPase Na+/K+ transporting subunit alpha 1)
- ATP1A2 (ATPase Na+/K+ transporting subunit alpha 2)
- ATP1A3 (ATPase Na+/K+ transporting subunit alpha 3)
- ATP1A4 (ATPase Na+/K+ transporting subunit alpha 4)
- ATP1B1 (ATPase Na+/K+ transporting subunit beta 1)
- ATP1B2 (ATPase Na+/K+ transporting subunit beta 2)
- ATP1B3 (ATPase Na+/K+ transporting subunit beta 3)
- ATP1B4 (ATPase Na+/K+ transporting family member beta 4)
- CLCNKA (chloride voltage-gated channel Ka)
- FXYD2 (FXYD domain containing ion transport regulator 2)
- NR3C2 (nuclear receptor subfamily 3 group C member 2)
- SCNN1A (sodium channel epithelial 1 subunit alpha)
- SCNN1B (sodium channel epithelial 1 subunit beta)
- SCNN1D (sodium channel epithelial 1 subunit delta)
- SCNN1G (sodium channel epithelial 1 subunit gamma)
- SLC12A1 (solute carrier family 12 member 1)
- SLC12A3 (solute carrier family 12 member 3)
- SLC12A6 (solute carrier family 12 member 6)
- SLC14A2 (solute carrier family 14 member 2)
- SLC1A1 (solute carrier family 1 member 1)
- SLC22A2 (solute carrier family 22 member 2)
- SLC22A6 (solute carrier family 22 member 6)
- SLC38A4 (solute carrier family 38 member 4)
- SLC3A1 (solute carrier family 3 member 1)
- SLC3A2 (solute carrier family 3 member 2)
- SLC6A20 (solute carrier family 6 member 20)
- SLC7A5 (solute carrier family 7 member 5)
- SLC7A6 (solute carrier family 7 member 6)
- SLC7A7 (solute carrier family 7 member 7)
- SLC7A8 (solute carrier family 7 member 8)
- SLC7A9 (solute carrier family 7 member 9)

Pathway: Amiloride Action Pathway
Identifier: SMP0000133
